Organism: Homo sapiens
Source: TargetScanHuman 8.0
Method: default predictions from seed matches in 3' UTRs; a lower score predicts stronger repression

Cumulative weighted context++ score -0.4 or lower (42):
SLC6A1, DCUN1D4, BOLL, NREP, SKAP2, RGS7BP, E2F5, PAIP2, GTF2H1, PSMA2, RB1, CNIH1, TTK, TJAP1, KCNK2, FBXO28, PSMD12, SLBP, SERP1, DAZAP2, RPP14, SPPL3, SLC25A28, SOX5, RASA1,
KLF7, SGK3, GDF5, SIRT1, SAP30L, H2AZ1, ANP32A, CFL2, TIMM9, CALU, CBLL1, PYURF, ANKRD29, C8orf44-SGK3, LEMD3, USP38, GRM3

Score from -0.4 to -0.2 (154):
ADCY3, AKIRIN1, ANGEL2, ANKRD34C, ARFGAP2, ARHGAP17, ARHGEF11, ARID2, ARID4B, ARX, BNC2, BRI3, BRWD1, BTAF1, C11orf87, C19orf47, C1orf115, CAPRIN1, CC2D1B, CCDC71L, CCN2, CDC40, CDK19, CRACDL, CRK,
CSDE1, CSRNP3, CTDSPL2, DAB1, DNAJA2, DOCK4, DPYSL3, DUSP9, DYNLL2, EDIL3, EGR1, EIF4A2, EP300, ESRRG, ETNK1, ETV1, FAM167A, FAM91A1, FBXO21, FEM1C, FGF7, FKBP2, FOXA1, FOXN3, FXR1,
GAPVD1, GEMIN6, GHR, GOLM1, GRSF1, H3-3B, H3-5, HAS2, HBEGF, HDIP1, HIP1R, HMGA2, HMGXB4, HNRNPU, HSD11B1, ISL1, KCNA6, KCNJ12, KDM5A, KDM5B, KIAA1549, L3MBTL3, LARGE1, LIN28B, LSM11,
LYN, LZTS3, MAF, MAP3K3, MAPK1, MAPK3, MED9, MEF2A, MEIS2, MEPCE, MIA3, MIDEAS, MSANTD3-TMEFF1, MUC13, MYCBP2, NACC2, NCALD, NDRG4, NET1, NFYA, NMNAT2, NMT2, NOVA1, NR4A2, NTNG1,
OLFM1, OTUD3, PCDH10, PDE7A, PEA15, PHF20L1, PLK5, PNN, POC1B, POC1B-GALNT4, PPM1G, PPP2CB, PPP2R5C, PTBP2, QTMAN, RAB1A, RAP2B, RBM12, RFX3, RTF1, SALL1, SCN1A, SEMA4G, SEPHS1, SLAIN2,
SLC10A7, SLC2A1, SLC30A6, SMAD2, SNIP1, SOCS2, SOX4, SPACA9, SPAST, SPRED1, SPRY1, SPTSSA, SRGAP2, SS18, TADA2B, TCF15, TCF7L1, TFDP1, TMEFF1, TMEM178B, TMEM43, TUT4, USP9Y, WT1, WTAP,
YWHAG, ZBTB18, ZNF516, ZSWIM6

Score weaker than -0.2, or not scored (278):
MEIS1, MYPN, SLC23A2, THBS1, SEMA6A, ZEB2, SPRYD7, ARID1B, DCAF8, PIK3IP1, SOX11, ZNF644, HNRNPR, GNA12, GPRIN3, KCNJ6, ELFN2, ARID1A, NFAT5, CHD8, GPR37L1, KHDRBS2, ABHD5, TMEM200C, HSBP1,
ATXN1, COLEC10, PTEN, CCDC171, CHD1, FAT2, SMAD5, ELOC, RBFOX1, CCDC117, PRR14L, RORB, BICRAL, CLSTN2, CDKN1A, SDC2, FRK, SAMD12, CDC42BPA, AMOT, PTPRD, RNF24, KITLG, DYNC1LI2, BTG2,
CEMIP2, DCUN1D3, SLC8A1, LMLN, DGCR8, CPSF6, GMPR, SMARCA5, CWF19L1, GSK3B, HMGN2, B4GALT6, ADCYAP1, ARF3, BTBD7, FOXP2, PGPEP1, SV2A, PRICKLE2, SHH, SEC62, RUNX1T1, ANKRD40, KAT6A, ROCK1,
ZBTB20, CRACD, CLMN, TAF4B, ATL3, ARIH1, GAB1, COLQ, TACC1, SESN3, ACVR1, TAF4, RASGRP1, SALL3, KCNN3, HECTD1, KAT7, BNIP2, IQSEC1, EBF3, AFF4, ATXN7, DYRK2, FOXO1, TMED5,
MEX3A, EXTL2, DESI2, CRTC1, FOXO3, PRRT2, HHIP, PTCH1, NFATC2, KPNA1, STX16, CELSR3, SRSF1, GMFB, CELF2, SCYL3, DCC, DAAM1, SLC12A6, HAO1, TCF21, HUNK, CDH8, FBXL20, SLC6A3,
MSH6, CCR10, SCN2A, SHANK2, SLITRK2, RAB6B, STIM2, NUP58, FLNB, PAM, CREB5, FBXW7, PRKAA2, ZNF521, SLC31A1, PAX7, NOL7, CTC-360G5.1, KIAA1958, AMD1, CITED2, AMHR2, GABPB2, FUBP3, CNOT2,
HAPLN1, COLCA1, MECOM, ABR, RPH3A, NRCAM, HIC2, SATB2, SLTM, ACVR2B, CLYBL, BRCA1, ZNF292, ENPEP, SIX4, MMP16, ADAMTS5, AFF2, SRGAP1, FOXP1, SNX18, DNMT3A, NFIB, OSBPL8, SCN3A,
ASXL2, NUDCD3, MTF1, KIF2A, SOX6, TCF7L2, BSN, PCGF3, GIGYF1, VMP1, USP9X, CCDC88A, PALM2AKAP2, BMPR1A, ZNF207, RDX, SREBF1, ZNF395, CLOCK, UQCRFS1, PRKD1, DACH1, GPD2, CBFA2T2, CYB5R4,
PPP2R5E, NRG2, NLK, SRGAP3, KCMF1, PXN, ZFC3H1, DKK3, PAN3, AEBP2, ARHGAP32, FBXO42, ITGA9, SRSF10, RND3, CAMSAP2, BBX, PIK3CA, SOS1, FRMPD4, PDGFRA, USP15, MAP3K9, TLN2, NFIA,
AGO2, EPC1, SEC24A, VTI1A, SEC16A, TMEM106B, TEAD1, SETD5, AKT3, DIAPH1, QKI, LRRTM3, PDE5A, HOXD12, PRDM6, KDM7A, ZBTB34, PPP3CA, JMY, TMEM215, ZNF652, ZDHHC18, MITF, CHST11, MMGT1,
FITM2, AHSA2P, TRIB2, VAPA, AZIN1, MTMR10, MAPKBP1, USP8, MUC19, RAD54L2, MECP2, CACNG2, CASD1, IRF1, POM121C, YIPF6, PDE7B, OTULIN, ABCG4, POLE3, MAPT, KIF21B, COL4A4, ZFHX4, AGO1,
NCOR1, CEP15, MDFIC

microRNA family: miR-132-3p/212-3p (seed AACAGUC)
Members: hsa-miR-132-3p UAACAGUCUACAGCCAUGGUCG; hsa-miR-212-3p UAACAGUCUCCAGUCACGGCC
